Gene list: PMC4212256-mmc5.xlsx-FLI1 Log2 results-MIR622 FLI1
Species: Homo sapiens
Database: Enrichr library Rummagene transcription factors
Study: PMC4212256
Set type: gene sets mined from supplementary tables of open-access papers
Resource: https://rummagene.com/

Genes (1198):
A4GALT, AAMDC, AAR2, ABCC2, ABHD16B, ABHD17A, ABHD3, ABHD8, ABRACL, ABTB1, ACAD10, ACER2, ACOT1, ACOT2, ACTRT3, ACYP2, ADAMTS15, ADAMTS6, ADAMTS9, ADAP1, ADAT1, ADGRF1, ADM, ADORA2A, ADORA2B,
ADPRS, ADRA1B, AFAP1L1, AHCYL2, AIF1L, AK9, AKAP12, ALKBH2, ALOX5, AMIGO2, AMMECR1, AMPD3, ANAPC13, ANK1, ANK3, ANKRD42, ANKS3, ANTXR1, AOX1, AP1S3, AP3S1, APBA2, APLN, APOBEC3B, APOBEC3D,
APOBEC3F, APOBEC3G, APOBEC3H, APOL1, APOL2, APOL3, APOL4, ARFIP1, ARHGAP1, ARHGAP10, ARHGAP21, ARHGAP25, ARHGAP27, ARHGAP29, ARHGAP5, ARHGEF19, ARID3A, ARID3B, ARIH2, ARL15, ARL4C, ARMC9, ARMCX1, ARMCX3, ARNT2,
ARRB1, ARRDC4, ARSB, ARV1, ASAH2, ASB1, ASB9, ASCC2, ASS1, ATAD2B, ATAT1, ATF3, ATF5, ATF6, ATG16L1, ATG4A, ATOH8, ATOSA, ATOSB, ATP11C, ATP5ME, ATP5MF, ATP6V0A4, ATP7B, ATXN1,
ATXN7L3B, AXIN2, B3GNT2, B4GALNT3, BATF, BCAS3, BCL3, BCOR, BCORL1, BDNF, BHLHE40, BIK, BIN1, BIRC2, BLM, BLOC1S3, BMP4, BMS1, BOC, BTC, BUD13, C1RL, CACHD1, CACNA1G, CACNB3,
CACNB4, CADPS2, CALHM6, CAMK4, CAPN5, CARD6, CASP4, CASP5, CBARP, CBX8, CCAR2, CCDC126, CCDC149, CCDC190, CCDC28A, CCDC51, CCDC71, CCDC85B, CCDC9B, CCN2, CCND2, CCND3, CCNO, CCNYL1, CCNYL2,
CCNYL3, CD34, CD82, CD83, CD9, CDC26, CDC42EP2, CDC42EP3, CDC42SE1, CDKN1A, CDKN1C, CDS1, CELF2, CELSR1, CEMIP, CEP135, CEP57L1, CERS4, CFP, CGN, CHCHD7, CHKA, CHMP7, CHPF, CHRNB1,
CHSY3, CITED4, CKAP2L, CLCN5, CLDN1, CLDN2, CLDN3, CLEC2D, CLIC6, CLSTN3, CMKLR2, CMTM8, CMTR2, CNIH3, CNNM2, CNOT10, CNTNAP1, COA5, COBLL1, COL17A1, COL27A1, COL4A1, COL6A1, COL6A2, COL6A3,
COMMD1, COMMD2, COPS7A, CORO1A, CORO2B, CPA4, CPED1, CPNE8, CPOX, CPQ, CPSF3, CPT2, CRACD, CREBRF, CRIP2, CRYL1, CSF1, CSF2, CSGALNACT1, CSPG5, CSRNP1, CTDSPL, CTSK, CTTN, CUZD1,
CXADR, CXCL1, CXCL2, CXCL3, CYB5D1, CYBRD1, CYP27A1, CYP2S1, CYP39A1, CYREN, CYSRT1, DAB2, DACH1, DAPK2, DBP, DCAF4, DCAF4L1, DCAF4L2, DCHS1, DCLK2, DDAH2, DDIAS, DDO, DEF6, DGKH,
DHRS11, DHRS4, DHRS4L1, DHRS4L2, DHX58, DKK1, DLC1, DMBT1, DMTF1, DNAJB9, DNAJC28, DOCK10, DOCK11, DOCK4, DROSHA, DSC2, DSE, DSEL, DTNA, DTNB, DUSP10, DUSP18, DUSP2, DYNC1I2, E2F4,
E2F7, EAF1, ECT2, EDN1, EDN2, EEF1B2, EEIG2, EFEMP1, EFNA3, EFNB1, EFR3B, EGF, EHF, EIF3C, EIF3CL, ELF1, ELMOD2, ELOVL6, ELOVL7, EML1, ENAH, ENO4, ENTPD7, EPHA4, EPS8L1,
ERBB3, ERCC3, EREG, ERI2, ERLEC1, ERN1, ERO1B, ESRP2, ETHE1, ETS1, EVI2A, EXOC3, EXOSC4, EXPH5, F12, F2R, F3, FAHD2A, FAHD2B, FAM117A, FAM117B, FAM120B, FAM167A, FAM171B, FAM174B,
FAM217B, FAM43A, FANCF, FAS, FASTKD1, FAXC, FBLN1, FBXO4, FBXO48, FBXO5, FBXW8, FCHO1, FGD6, FGFR4, FGGY, FHOD1, FIBCD1, FIZ1, FKBP15, FKBP5, FLNC, FN3K, FNBP1L, FNDC4, FOSB,
FOSL2, FOXA2, FOXD3, FOXO1, FOXO3, FOXO4, FOXP2, FOXQ1, FRMD4B, FRMD5, FRY, FSCN1, FST, FYN, FYRD1, FZD2, FZD5, FZD7, G0S2, GAB1, GAB2, GAB4, GABPB2, GAD1, GALNT5,
GAN, GARNL3, GATA3, GCH1, GCN1, GDPD1, GDPD5, GEM, GEMIN8, GFOD1, GFPT2, GGT1, GGT2P, GGT3P, GGT5, GGTLC1, GGTLC2, GGTLC3, GJB2, GJB3, GJC2, GJD3, GLIPR2, GLRX, GM2A,
GMFB, GMIP, GMPR, GNG7, GP1BB, GPATCH4, GPNMB, GPR155, GPR160, GPR37, GPRC5A, GPRC5B, GRB7, GREB1L, GRK3, GRN, GSAP, GSTCD, GTF2A1L, H3-3A, H3-5, HACL1, HAPLN3, HARS2, HAS2,
HDAC5, HDDC2, HEATR5A, HEATR6, HECA, HECW2, HELQ, HERC6, HFE, HHEX, HIF1AN, HILPDA, HIVEP1, HKDC1, HLA-DMA, HLX, HMBOX1, HMBS, HMGN2, HMOX1, HNRNPA1, HNRNPA1L2, HNRNPA1L3, HOXC4, HROB,
HS6ST1, HSD17B7, HSPA12A, HSPA1L, HSPA2, HYLS1, IBA57, ICA1, ICAM1, ICAM4, ICOSLG, IER5L, IFI44L, IFIH1, IFIT1, IFIT1B, IFIT2, IFITM2, IFITM3, IFT46, IGF2BP3, IGFBP1, IGFBP6, IKZF2, IL17D,
IL18, IL1RAPL1, IL1RN, IL24, IL27RA, IL4I1, IL6R, IL7R, INHBB, INPP5F, INTS6L, INTS9, IPPK, IRF5, IRGQ, IRS1, ISG15, ISG20, ITGA5, ITGB3, ITPKB, ITPKC, ITPR2, JHY, JUNB,
KCND1, KCNE1, KCNK6, KDM3A, KDM6B, KDM7A, KHDRBS3, KIAA1958, KIF18B, KIF26B, KIF3B, KIFC3, KLF10, KLF13, KLF5, KLF9, KLHL12, KLHL24, KMT5B, KNOP1, KREMEN1, KRT10, KRT6A, KRT6B, KRT6C,
KRT7, L3MBTL3, LACC1, LAMA5, LAPTM5, LAT2, LCA5, LCMT2, LCP1, LEMD2, LGALSL, LGMN, LHX4, LIMCH1, LIPG, LMBR1L, LMBRD1, LONRF1, LOX, LRRC15, LRRC3, LRRC8B, LSG1, LSM10, LY96,
LYAR, LYPLA1, LYSET, LYSMD4, LZTFL1, MAK16, MAMLD1, MAN1A1, MAN2B1, MANBA, MAOA, MAP1LC3A, MAP1LC3B, MAP1LC3B2, MAP2, MAP7, MAPK11, MAPK13, MAPKBP1, MAPRE3, MARCKSL1, MAX, MB21D2, MCC, MCM8,
MCM9, MCOLN1, MCOLN2, MCOLN3, MCRS1, MDGA1, MDM4, MED8, MEF2C, MEGF6, MELK, MELTF, MESP1, METRNL, METTL14, METTL17, METTL21A, METTL2A, METTL2B, MFSD2A, MGAT2, MGAT4A, MGLL, MIDN, MINPP1,
MISP, MITF, MKNK2, MLLT11, MMP15, MOCS3, MPP2, MPP7, MREG, MRM1, MRM2, MROH6, MRPL27, MRPL3, MRPS18A, MRPS31, MTERF1, MTERF4, MTG2, MTHFS, MTIF2, MTX3, MUC1, MUL1, MUSK,
MXD1, MXI1, MYBL1, MYO10, MYO18A, MYO5C, NAB2, NAPG, NARF, NAT14, NATD1, NAV1, NBEA, NCAPH, NCEH1, NCF2, NDFIP2, NDNF, NDRG1, NDUFA3, NEK9, NEMP2, NEU1, NEURL1B, NFATC1,
NFKBIA, NFKBID, NFX1, NHS, NHSL1, NIF3L1, NIPAL3, NKX6-1, NNMT, NOG, NOL4L, NOLC1, NOMO1, NOMO2, NOMO3, NOTCH1, NPC1, NR2F2, NR3C2, NRG1, NRROS, NSUN5, NSUN5P2, NSUN6, NUAK1,
NUAK2, NUBP1, NUDCD3, NUDT12, NUDT8, NUF2, NXPH4, OAS2, OCLN, OLFML2B, OMA1, OPHN1, OSBP2, OSGEPL1, OSR2, OSTF1, OTUB2, P3H2, P3H3, PAIP2B, PANX2, PAPPA, PAQR5, PARD3B, PARP10,
PARP14, PATJ, PBXIP1, PCGF5, PCGF6, PCOLCE2, PCTP, PDE2A, PDE3B, PDE4B, PDGFA, PDGFC, PDK4, PDLIM1, PDZD2, PEAR1, PEG10, PELI1, PEX2, PGM2L1, PGS1, PHACTR2, PID1, PIGM, PIGN,
PIGZ, PIK3C2A, PIK3R3, PIP5K1C, PITPNM1, PITPNM3, PKIA, PKIB, PKNOX1, PKP2, PLA2R1, PLAC8, PLAUR, PLCB3, PLCD3, PLCE1, PLD1, PLD2, PLEKHA4, PLEKHA6, PLEKHA7, PLEKHF1, PLEKHG5, PLEKHO2, PLXNA1,
PLXNA2, PLXNB1, PMEPA1, PNMA8A, PNP, PNPLA2, PNPLA3, PNPLA8, POC5, POLM, POLR2J, POLR2J2, POLR2J3, PON3, POU2F1, PPFIBP1, PPM1H, PPM1L, PPP1R11, PPP1R13B, PPP1R35, PRAG1, PRDM1, PRICKLE1, PRICKLE4,
PRKAB1, PRKCH, PRMT9, PROCR, PRORP, PROS1, PROSER3, PRR13, PRRG1, PRRG4, PRSS35, PRSS55, PRX, PSMB10, PSMC1, PSMC3IP, PSMD7, PSME3IP1, PSMG3, PSTPIP2, PTCH1, PTPRU, PXDC1, PXYLP1, PYGO2,
QPCT, RAB27B, RAB2B, RAB38, RAB3D, RAB3IP, RAB40C, RAB8B, RAD21L1, RAD50, RAI14, RANGAP1, RAP1B, RAP1BL, RAPGEF3, RARS1, RASGRF1, RASL11A, RBM48, RBPMS, RCHY1, RCN3, RCSD1, RDH10, RELA,
RELB, RELL1, REPIN1, REST, RGCC, RGL2, RGP1, RGS14, RGS9BP, RHBDF2, RHBDL1, RHBDL2, RHEBL1, RHOB, RHOJ, RHPN1, RILP, RIMS2, RIN1, RING1, RIPK2, RIT1, RMND1, RMND5B, RNF113A,
RNF122, RNF125, RNF144B, RNF152, RNF169, RNF181, RNF25, RNF41, RNF44, RNPS1, ROBO4, ROR1, RPF1, RPL12, RPL18A, RPL23A, RPL24, RPL26, RPL26L1, RPL37A, RPL37AP8, RPL38, RPLP0, RPLP0P6, RPS16,
RPS17, RPS7, RREB1, RRM1, RRS1, RSAD2, RTKN2, RTN4R, RTN4RL2, RTP4, RUMY1, RUMY2, RUMY3, RUMY4, RUNDC3B, RUNX2, S100A13, S1PR1, SAA1, SAA2, SAMD5, SASH1, SAV1, SCN1B, SCN5A,
SCNN1A, SDHAF1, SEL1L3, SEMA3A, SEMA3C, SEMA3E, SEMA3F, SEMA4B, SEMA7A, SERINC5, SERPINE1, SERPINI1, SERTAD1, SGK1, SH2D4A, SH3TC2, SH3YL1, SHB, SHOC1, SHQ1, SIGIRR, SINHCAF, SIPA1L2, SIRPA, SIRT2,
SIX2, SKIL, SLAMF7, SLC12A5, SLC16A3, SLC16A5, SLC17A5, SLC22A4, SLC22A5, SLC25A37, SLC26A11, SLC29A4, SLC2A13, SLC30A6, SLC35E4, SLC35F3, SLC37A1, SLC39A8, SLC43A2, SLC46A3, SLC47A1, SLC47A2, SLC48A1, SLC4A11, SLC67A2,
SLC7A5, SLC9A8, SLF1, SLFN11, SLFN13, SLX4, SMAD1, SMAD9, SMAGP, SMARCA2, SMARCD3, SMIM3, SNAI1, SNAI2, SNCG, SNRPG, SNRPGP15, SOCS1, SOX13, SP6, SPDEF, SPHK1, SPICE1, SPINT1, SPOCD1,
SPRED3, SPRY2, SPTLC3, SQOR, SRBD1, SRC, SRGAP2, SSH1, SSH3, SSX1, SSX2, SSX2B, SSX3, SSX4, SSX4B, SSX5, SSX6P, SSX7, SSX8P, SSX9P, ST3GAL5, ST6GALNAC5, STAMBP, STC1, STK11IP,
STOML1, STOX1, STPG1, STXBP1, SUN3, SUSD3, SYBU, SYDE1, SYNPO, SYT1, SYTL2, SYTL3, SYVN1, TACSTD2, TAF1A, TAF4B, TASP1, TBC1D30, TCF4, TCOF1, TCP11L2, TEAD4, TEDC2, TENT5B, TFAP2E,
TFAP4, TFEB, TGM2, THEMIS2, THG1L, THOC6, THRB, THSD1, TICAM1, TLN2, TLNRD1, TLR2, TLR4, TMEM128, TMEM132A, TMEM150A, TMEM150C, TMEM158, TMEM203, TMEM209, TMEM222, TMOD2, TMTC2, TNFAIP2, TNFRSF10A,
TNFRSF10B, TNFRSF10C, TNFRSF10D, TNFRSF11B, TNFRSF14, TNFSF9, TNRC6B, TNS2, TNS4, TNXA, TNXB, TOB1, TOMM7, TOP2A, TP53INP1, TP53INP2, TPD52L1, TPK1, TPMT, TRAF1, TRAIP, TRIB1, TRIB2, TRIB3, TRIM47,
TRIM61, TRIM66, TRMT13, TRMT6, TRNP1, TRPS1, TSG101, TSPAN12, TSPAN13, TSPAN33, TSPAN8, TSPYL2, TTC28, TTC39A, TTC39B, TTF1, TTPAL, TUBA4A, TUBB2A, TULP4, TUT1, UBA52, UBC, UBE2E1, UBE2Q2,
UBL5, UBLCP1, UBTF, UCN2, UEVLD, ULBP1, ULBP2, ULBP3, ULK1, UPP1, UQCC3, USP11, USP18, USP19, USP41P, USP53, USP54, UST, VDR, VEGFD, VPS25, VSIG10, WBP2, WDR24, WDR25,
WDR3, WDR53, WDR62, WDR73, WNT7B, WT1, WWC1, WWP1, XPR1, XXYLT1, YAE1, YBX3, YPEL2, ZBTB10, ZBTB12, ZBTB26, ZBTB49, ZC3H10, ZC3H6, ZCCHC2, ZCCHC9, ZDHHC13, ZDHHC4, ZFAND2A, ZFP36,
ZFP41, ZFP64, ZFPM1, ZFPM2, ZFTA, ZFTRAF1, ZFYVE26, ZFYVE28, ZIC2, ZKSCAN3, ZKSCAN4, ZNF124, ZNF136, ZNF202, ZNF205, ZNF239, ZNF266, ZNF267, ZNF383, ZNF385A, ZNF410, ZNF436, ZNF438, ZNF467, ZNF48,
ZNF507, ZNF512B, ZNF516, ZNF561, ZNF562, ZNF623, ZNF641, ZNF654, ZNF670, ZNF697, ZNF7, ZNF703, ZNF707, ZNF709, ZNF710, ZNF865, ZNF878, ZSCAN29, ZSCAN5A, ZSCAN5B, ZSCAN5C, ZSCAN5DP, ZSWIM6
